Organism: Arabidopsis thaliana
Source: Gene Ontology annotations
Aspect: biological process
Evidence codes: IEA electronic annotation

Genes annotated directly: involved in, IEA (5):
AAC1, AAC2, AAC3, ER-ANT1, PM-ANT

GO term: mitochondrial ADP transmembrane transport
The process in which ADP is transported across a mitochondrial membrane, into or out of the mitochondrion.
Identifier: GO:0140021
Parent terms: is a ADP transport; is a purine-containing compound transmembrane transport; is a nucleotide transmembrane transport
